Organism: Homo sapiens
Source: GenCC gene-disease validity submissions

Genes (1):
- MIR17HG (miR-17-92a-1 cluster host gene): limited (autosomal dominant, Ambry Genetics); limited (unknown, Labcorp Genetics (formerly Invitae)) PMID:21892160 PMID:23448905; strong (autosomal dominant, G2P) PMID:21892160; strong (autosomal dominant, PanelApp Australia) PMID:21892160 PMID:25391829; 1 more

Disease: Feingold syndrome type 2
Identifier: MONDO:0013691
